GO term: oxalate transmembrane transporter activity
Species: Xenopus tropicalis
Database: Gene Ontology annotations
Description: Enables the transfer of oxalate from one side of a membrane to the other. Oxalate, or ethanedioic acid, occurs in many plants and is highly toxic to animals.
Identifier: GO:0019531
Synonyms: oxalic acid transporter activity
Parent terms: is a dicarboxylic acid transmembrane transporter activity
Aspect: molecular function
Evidence codes: IBA biological aspect of ancestor

Genes annotated directly: enables, IBA (12):
LOC105947015, slc26a1, slc26a10, slc26a2, slc26a2.2, slc26a3, slc26a3.2, slc26a4.3, slc26a4l, slc26a5, slc26a6, slc26a7
